GO term: postsynaptic density membrane
Species: Rattus norvegicus
Database: Gene Ontology annotations
Description: The membrane component of the postsynaptic density. This is the region of the postsynaptic membrane in which the population of neurotransmitter receptors involved in synaptic transmission are concentrated.
Identifier: GO:0098839
Parent terms: is a postsynaptic specialization membrane; part of postsynaptic density
Child terms with annotated genes: extrinsic component of postsynaptic density membrane (11)
Aspect: cellular component
Evidence codes: EXP inferred from experiment; IBA biological aspect of ancestor; IDA direct assay; IEA electronic annotation; IEP expression pattern; IMP mutant phenotype; ISO sequence orthology; ISS sequence or structural similarity

Genes annotated directly (99):
- P2rx2 (purinergic receptor P2X 2): is active in, IDA (part of parallel fiber to Purkinje cell synapse) PMID:11160443; IDA (part of glutamatergic synapse; part of hippocampal formation) PMID:11160443; IDA (part of Schaffer collateral - CA1 synapse) PMID:16330549
- Lin7a (lin-7 cell polarity scaffold A): located in, ISS; IEA
- Igsf11 (immunoglobulin superfamily, member 11): is active in, IDA (part of glutamatergic synapse; part of hippocampal formation) PMID:26595655; IEP (part of glutamatergic synapse; part of hippocampal formation) PMID:26595655
- Grid2 (glutamate ionotropic receptor delta type subunit 2): is active in, IDA (part of parallel fiber to Purkinje cell synapse) PMID:8987804; IDA (part of glutamatergic synapse; part of cerebellum) PMID:8987804; IBA; IEA; 1 more | located in, IEA
- Cnih2 (cornichon family AMPA receptor auxiliary protein 2): is active in, IDA (part of glutamatergic synapse; part of forebrain) PMID:21172611; IDA (part of glutamatergic synapse; part of hippocampal formation) PMID:21172611; IEP (part of glutamatergic synapse; part of forebrain) PMID:21172611; IEP (part of glutamatergic synapse; part of hippocampal formation) PMID:21172611
- Adra2a (adrenoceptor alpha 2A): is active in, IDA (part of glutamatergic synapse; part of hippocampal formation) PMID:9596526
- Lrrc4 (leucine rich repeat containing 4): is active in, IDA (part of glutamatergic synapse; part of hippocampal formation) PMID:16980967; IBA; ISO
- Mdga2 (MAM domain containing glycosylphosphatidylinositol anchor 2): is active in, IDA (part of glutamatergic synapse; part of hippocampal formation) PMID:35532105; IMP (part of glutamatergic synapse; part of hippocampal formation) PMID:35532105
- Atp2b2 (ATPase plasma membrane Ca2+ transporting 2): is active in, IDA (part of glutamatergic synapse; part of hippocampal formation) PMID:20678993; IBA
- Il1rapl1 (interleukin 1 receptor accessory protein-like 1): is active in, IDA (part of glutamatergic synapse; part of brain) PMID:20096586; IDA (part of glutamatergic synapse; part of hippocampal formation) PMID:20096586
- Pacsin1 (protein kinase C and casein kinase substrate in neurons 1): is active in, IDA (part of glutamatergic synapse; part of hippocampal formation) PMID:16617342
- P2rx4 (purinergic receptor P2X 4): is active in, IDA (part of parallel fiber to Purkinje cell synapse) PMID:11160443; IDA (part of glutamatergic synapse; part of hippocampal formation) PMID:11160443
- Drd3 (dopamine receptor D3): is active in, IDA (part of glutamatergic synapse; part of striatum) PMID:23001156
- Nptn (neuroplastin): is active in, IDA (part of forebrain) PMID:3224275; IEP (part of forebrain) PMID:3224275
- Dlg2 (discs large MAGUK scaffold protein 2): is active in, IDA (part of glutamatergic synapse; part of hippocampal formation) PMID:10648730; IBA
- Ptprf (protein tyrosine phosphatase, receptor type, F): is active in, IDA (part of hippocampal formation) PMID:15750591; IEP (part of hippocampal formation) PMID:15750591
- Sema4c (semaphorin 4C): is active in, IEA; ISO | located in, IEA
- Lrrtm4 (leucine rich repeat transmembrane neuronal 4): is active in, IDA (part of glutamatergic synapse; part of hippocampal formation) PMID:23911103
- Chrm4 (cholinergic receptor, muscarinic 4): is active in, IDA (part of glutamatergic synapse; part of striatum) PMID:8182478
- Grm1 (glutamate metabotropic receptor 1): is active in, IDA (part of glutamatergic synapse; part of cerebellum) PMID:8104433; IDA (part of glutamatergic synapse; part of hippocampal formation) PMID:8104433; IBA
- Cacng8 (calcium voltage-gated channel auxiliary subunit gamma 8): is active in, IDA (part of glutamatergic synapse; part of cerebral cortex) PMID:12771129; IEP (part of glutamatergic synapse; part of cerebral cortex) PMID:12771129; IBA; ISO | located in, ISS; IEA
- Lrrtm2 (leucine rich repeat transmembrane neuronal 2): is active in, IDA (part of Schaffer collateral - CA1 synapse) PMID:19285470; IDA (part of hippocampal mossy fiber to CA3 synapse) PMID:19285470; IDA (part of glutamatergic synapse; part of cerebral cortex) PMID:19285470; IDA (part of glutamatergic synapse; part of cerebellum) PMID:19285470; 11 more
- Abhd17b (abhydrolase domain containing 17B, depalmitoylase): is active in, IDA (part of glutamatergic synapse; part of hippocampal formation) PMID:27307232; IEP (part of glutamatergic synapse; part of hippocampal formation) PMID:27307232; IMP (part of glutamatergic synapse; part of hippocampal formation) PMID:27307232 | located in, IEA; ISO
- Neto2 (neuropilin and tolloid like 2): is active in, IBA; IEA; ISO
- Cacng5 (calcium voltage-gated channel auxiliary subunit gamma 5): is active in, IBA | located in, IEA
- Sorcs2 (sortilin-related VPS10 domain containing receptor 2): located in, IEA; ISO
- Shisa7 (shisa family member 7): located in, ISO
- Lzts1 (leucine zipper tumor suppressor 1): is active in, IDA (part of glutamatergic synapse; part of neocortex) PMID:12415013; IDA (part of glutamatergic synapse; part of hippocampal formation) PMID:12415013; IEP (part of glutamatergic synapse; part of neocortex) PMID:12415013; IEP (part of glutamatergic synapse; part of hippocampal formation) PMID:12415013
- Abhd17c (abhydrolase domain containing 17C, depalmitoylase): located in, EXP PMID:27307232; IEA
- Lrfn1 (leucine rich repeat and fibronectin type III domain containing 1): is active in, IDA (part of hippocampal formation) PMID:16630835; IEP (part of hippocampal formation) PMID:16630835; IBA | located in, IEA
- Lrfn2 (leucine rich repeat and fibronectin type III domain containing 2): is active in, IDA (part of brain) PMID:16495444; IEP (part of brain) PMID:16495444; IMP (part of brain) PMID:16495444; IBA | located in, IEA
- Kcnh1 (potassium voltage-gated channel subfamily H member 1): is active in, IDA PMID:24495567; IEP PMID:24495567; IMP PMID:24495567 | located in, IEA
- Ptprs (protein tyrosine phosphatase, receptor type, S): located in, IDA PMID:22519304
- Slitrk3 (SLIT and NTRK-like family, member 3): is active in, IDA (part of brain) PMID:23345436; IEP (part of brain) PMID:23345436; IBA
- Scn8a (sodium voltage-gated channel alpha subunit 8): is active in, IDA (part of parallel fiber to Purkinje cell synapse) PMID:10779552; IDA (part of glutamatergic synapse; part of neocortex) PMID:10779552
- Gria4 (glutamate ionotropic receptor AMPA type subunit 4): is active in, IDA (part of glutamatergic synapse; part of dorsal plus ventral thalamus) PMID:11113346; IBA
- Ntm (neurotrimin): is active in, IDA (part of hippocampal mossy fiber to CA3 synapse) PMID:12373100; IDA (part of cerebellum) PMID:12373100; IBA
- Prr7 (proline rich 7 (synaptic)): located in, EXP PMID:15629447; EXP PMID:27458189; IEA
- Lrfn4 (leucine rich repeat and fibronectin type III domain containing 4): is active in, IDA (part of brain) PMID:20410109; IEP (part of brain) PMID:20410109; IBA | located in, IEA
- Arc (activity-regulated cytoskeleton-associated protein): is active in, IDA (part of glutamatergic synapse; part of hippocampal formation) PMID:17088211; IMP (part of glutamatergic synapse; part of hippocampal formation) PMID:17088211
- Grid1 (glutamate ionotropic receptor delta type subunit 1): is active in, IBA; IEA; ISO
- Grin2d (glutamate ionotropic receptor NMDA type subunit 2D): is active in, IDA (part of hippocampal mossy fiber to CA3 synapse) PMID:23159309; IBA
- Lrrc4b (leucine rich repeat containing 4B): is active in, IDA (part of brain) PMID:19252495; IEP (part of brain) PMID:19252495; IBA
- Oprd1 (opioid receptor, delta 1): is active in, IDA (part of striatum) PMID:11312309
- Lin7c (lin-7 cell polarity scaffold C): located in, IEA
- Chrm1 (cholinergic receptor, muscarinic 1): is active in, IDA (part of glutamatergic synapse; part of striatum) PMID:8182478
- Grin1 (glutamate ionotropic receptor NMDA type subunit 1): is active in, IDA (part of hippocampal mossy fiber to CA3 synapse) PMID:23159309; ISO | located in, IDA (part of neuron) PMID:26041915; IEA
- Clstn1 (calsyntenin 1): is active in, IDA (part of glutamatergic synapse; part of hippocampal formation) PMID:11161476; IDA (part of GABA-ergic synapse; part of hippocampal formation) PMID:11161476; IEP (part of glutamatergic synapse; part of hippocampal formation) PMID:11161476; IEP (part of GABA-ergic synapse; part of hippocampal formation) PMID:11161476; 1 more
- Sorcs3 (sortilin-related VPS10 domain containing receptor 3): is active in, IBA; IEA; ISO | located in, IEA
- Hspb1 (heat shock protein family B (small) member 1): located in, IDA PMID:22617993
- Grin3a (glutamate ionotropic receptor NMDA type subunit 3A): is active in, IDA (part of glutamatergic synapse; part of hippocampal formation) PMID:16617342; IBA; IEA; ISO
- Grin2b (glutamate ionotropic receptor NMDA type subunit 2B): is active in, IDA (part of hippocampal mossy fiber to CA3 synapse) PMID:23159309; IBA; ISO | located in, IEA
- Lrfn3 (leucine rich repeat and fibronectin type III domain containing 3): is active in, IDA (part of brain) PMID:27480238; IEP (part of brain) PMID:27480238 | located in, IEA
- Syndig1 (synapse differentiation inducing 1): is active in, IDA (part of glutamatergic synapse; part of hippocampal formation) PMID:20152115; IEP (part of glutamatergic synapse; part of hippocampal formation) PMID:20152115; IBA; IEA; 1 more | located in, EXP PMID:26660156; IEA
- Efnb3 (ephrin B3): is active in, IDA (part of glutamatergic synapse; part of neocortex) PMID:26479588
- Gsg1l (GSG1-like): is active in, IDA (part of glutamatergic synapse; part of hippocampal formation) PMID:22632720; IBA
- Itga8 (integrin subunit alpha 8): is active in, IDA (part of glutamatergic synapse; part of hippocampal formation) PMID:8797161
- Plppr4 (phospholipid phosphatase related 4): is active in, ISO | located in, ISS; IEA; ISO
- Ptprz1 (protein tyrosine phosphatase, receptor type Z1): is active in, IDA (part of glutamatergic synapse; part of neocortex) PMID:15982644; IDA (part of glutamatergic synapse; part of hippocampal formation) PMID:15982644
- Dagla (diacylglycerol lipase, alpha): located in, ISS; IEA; ISO
- Grin2a (glutamate ionotropic receptor NMDA type subunit 2A): is active in, IBA; ISO | located in, EXP PMID:26679993; IEA
- Gria1 (glutamate ionotropic receptor AMPA type subunit 1): is active in, IDA (part of glutamatergic synapse; part of striatum) PMID:15610164; IBA; ISO | located in, ISS; IEA; ISO
- Cacng3 (calcium voltage-gated channel auxiliary subunit gamma 3): is active in, IDA (part of glutamatergic synapse; part of cerebral cortex) PMID:12771129; IEP (part of glutamatergic synapse; part of cerebral cortex) PMID:12771129; IBA; IEA; 1 more | located in, IDA PMID:12771129; IEA
- Slitrk1 (SLIT and NTRK-like family, member 1): is active in, IDA (part of brain) PMID:23345436; IEP (part of brain) PMID:23345436; IBA; IEA; 1 more
- Epha7 (Eph receptor A7): is active in, IDA (part of Schaffer collateral - CA1 synapse) PMID:26780036; IDA (part of hippocampal mossy fiber to CA3 synapse) PMID:26780036; IDA (part of glutamatergic synapse; part of cerebral cortex) PMID:26780036; IDA (part of glutamatergic synapse; part of cerebellum) PMID:26780036; 1 more
- Grin3b (glutamate ionotropic receptor NMDA type subunit 3B): is active in, IDA (part of hippocampal mossy fiber to CA3 synapse) PMID:23159309; IBA
- Gria3 (glutamate ionotropic receptor AMPA type subunit 3): is active in, IDA (part of glutamatergic synapse; part of hippocampal formation) PMID:12761821; IBA | located in, EXP PMID:25524891; IEA
- Abhd17a (abhydrolase domain containing 17A, depalmitoylase): is active in, IDA (part of glutamatergic synapse; part of hippocampal formation) PMID:27307232; IEP (part of glutamatergic synapse; part of hippocampal formation) PMID:27307232; IMP (part of glutamatergic synapse; part of hippocampal formation) PMID:27307232 | located in, IEA
- Chrm3 (cholinergic receptor, muscarinic 3): is active in, IDA (part of glutamatergic synapse; part of striatum) PMID:8182478
- Ptprt (protein tyrosine phosphatase, receptor type, T): is active in, IDA (part of glutamatergic synapse; part of hippocampal formation) PMID:19816407; IEP (part of glutamatergic synapse; part of hippocampal formation) PMID:19816407
- Neto1 (neuropilin and tolloid like 1): is active in, IBA; IEA; ISO | located in, IEA
- Lin7b (lin-7 cell polarity scaffold B): located in, IEA
- Rtn4 (reticulon 4): is active in, IDA (part of glutamatergic synapse; part of cerebral cortex) PMID:24966370
- Notch2 (notch receptor 2): is active in, EXP (part of glutamatergic synapse; part of cerebral cortex) PMID:27565350; IDA (part of glutamatergic synapse; part of cerebral cortex) PMID:27565350; IEP (part of glutamatergic synapse; part of cerebral cortex) PMID:27565350
- Gria2 (glutamate ionotropic receptor AMPA type subunit 2): is active in, IDA (part of Schaffer collateral - CA1 synapse) PMID:28057533; IBA; ISO | located in, ISS; IEA; ISO
- Kcnab2 (potassium voltage-gated channel subfamily A regulatory beta subunit 2): is active in, IDA (part of glutamatergic synapse; part of hippocampal formation) PMID:24211303; IMP (part of glutamatergic synapse; part of hippocampal formation) PMID:24211303
- Drd5 (dopamine receptor D5): is active in, IDA (part of glutamatergic synapse; part of hippocampal formation) PMID:21749912
- Dlg4 (discs large MAGUK scaffold protein 4): is active in, IDA (part of glutamatergic synapse; part of hippocampal formation) PMID:20357126; IBA
- Cacng7 (calcium voltage-gated channel auxiliary subunit gamma 7): is active in, IDA (part of glutamatergic synapse; part of cerebellum) PMID:17475805; IEP (part of glutamatergic synapse; part of cerebellum) PMID:17475805; IMP (part of glutamatergic synapse; part of cerebellum) PMID:17475805; IBA
- Lrrc15 (leucine rich repeat containing 15): is active in, IDA (part of glutamatergic synapse; part of cerebellum) PMID:8104433; IDA (part of glutamatergic synapse; part of hippocampal formation) PMID:8104433
- Sorcs1 (sortilin-related VPS10 domain containing receptor 1): located in, IEA
- Mdga1 (MAM domain containing glycosylphosphatidylinositol anchor 1): is active in, IDA (part of glutamatergic synapse; part of hippocampal formation) PMID:35532105; IDA (part of GABA-ergic synapse; part of hippocampal formation) PMID:35532105; IMP (part of glutamatergic synapse; part of hippocampal formation) PMID:35532105; IMP (part of GABA-ergic synapse; part of hippocampal formation) PMID:35532105
- Stx1a (syntaxin 1A): is active in, IDA (part of Schaffer collateral - CA1 synapse) PMID:26903802
- Slc16a7 (solute carrier family 16 member 7): is active in, IDA (part of Schaffer collateral - CA1 synapse) PMID:15749979; IDA (part of hippocampal mossy fiber to CA3 synapse) PMID:15749979; IDA (part of parallel fiber to Purkinje cell synapse) PMID:15749979; IDA (part of glutamatergic synapse; part of hippocampal formation) PMID:15749979
- Cacna1c (calcium voltage-gated channel subunit alpha1 C): located in, EXP PMID:15140941; IEA
- Adra2c (adrenoceptor alpha 2C): is active in, EXP (part of glutamatergic synapse; part of pons) PMID:9552127; IDA (part of glutamatergic synapse; part of pons) PMID:9552127
- Cacng2 (calcium voltage-gated channel auxiliary subunit gamma 2): is active in, IBA; IEA; ISO | located in, IDA PMID:21276808; IEA
- Vdac1 (voltage-dependent anion channel 1): is active in, IDA PMID:10208569; IEP PMID:10208569
- Slc30a1 (solute carrier family 30 member 1): is active in, IDA (part of Schaffer collateral - CA1 synapse) PMID:24602382; IEP (part of Schaffer collateral - CA1 synapse) PMID:24602382
- Cacng4 (calcium voltage-gated channel auxiliary subunit gamma 4): is active in, IDA (part of glutamatergic synapse; part of cerebral cortex) PMID:12771129; IEP (part of glutamatergic synapse; part of cerebral cortex) PMID:12771129; IBA | located in, IDA PMID:21276808
- Actn2 (actinin alpha 2): is active in, IDA (part of glutamatergic synapse; part of hippocampal formation) PMID:9454847; IEP (part of glutamatergic synapse; part of hippocampal formation) PMID:9454847
- Vangl2 (VANGL planar cell polarity protein 2): is active in, IDA (part of glutamatergic synapse; part of hippocampal formation) PMID:26257100; IMP (part of glutamatergic synapse; part of hippocampal formation) PMID:26257100; IEA; ISO
- Lrfn5 (leucine rich repeat and fibronectin type III domain containing 5): is active in, IDA (part of brain) PMID:20410109; IEP (part of brain) PMID:20410109; IBA | located in, IEA
- Prrt2 (proline-rich transmembrane protein 2): located in, EXP PMID:27172900; IEA
- Sigmar1 (sigma non-opioid intracellular receptor 1): located in, ISS; IEA; ISO
- Igsf9 (immunoglobulin superfamily, member 9): is active in, IDA (part of glutamatergic synapse; part of hippocampal formation) PMID:15340156; IEP (part of glutamatergic synapse; part of hippocampal formation) PMID:15340156
- Sema4f (semaphorin 4F): is active in, IDA (part of glutamatergic synapse; part of hippocampal formation) PMID:11483650; IEP (part of glutamatergic synapse; part of hippocampal formation) PMID:11483650; IMP (part of glutamatergic synapse; part of hippocampal formation) PMID:11483650
- Kcnk2 (potassium two pore domain channel subfamily K member 2): located in, ISS; IEA
- Lrrc7 (leucine rich repeat containing 7): is active in, IDA (part of glutamatergic synapse; part of hippocampal formation) PMID:8824323; IEP (part of glutamatergic synapse; part of hippocampal formation) PMID:8824323

Genes annotated directly: is active in, ISO (27):
- Ryk (receptor-like tyrosine kinase)
- Elfn1 (extracellular leucine-rich repeat and fibronectin type III domain containing 1)
- Crhr1 (corticotropin releasing hormone receptor 1)
- Nrg1 (neuregulin 1)
- Asic2 (acid sensing ion channel subunit 2)
- Csmd2 (CUB and Sushi multiple domains 2)
- Afdn (afadin, adherens junction formation factor)
- Anp32e (acidic nuclear phosphoprotein 32 family member E)
- Adcy1 (adenylate cyclase 1)
- Nrcam (neuronal cell adhesion molecule)
- Lrp1 (LDL receptor related protein 1)
- Gpr158 (G protein-coupled receptor 158)
- Slitrk5 (SLIT and NTRK-like family, member 5)
- Robo2 (roundabout guidance receptor 2)
- Dcc (DCC netrin 1 receptor)
- Prrt1 (proline-rich transmembrane protein 1)
- Efnb2 (ephrin B2)
- Nsg2 (neuronal vesicle trafficking associated 2)
- Neo1 (neogenin 1)
- Trappc4 (trafficking protein particle complex subunit 4)
- Erbb4 (erb-b2 receptor tyrosine kinase 4)
- Tmem240 (transmembrane protein 240)
- Mpp2 (MAGUK p55 scaffold protein 2)
- Nectin3 (nectin cell adhesion molecule 3)
- Elfn2 (extracellular leucine-rich repeat and fibronectin type III domain containing 2)
- Celsr3 (cadherin, EGF LAG seven-pass G-type receptor 3)
- Lrp8 (LDL receptor related protein 8)

Genes annotated directly: is active in, IEA; ISO (13):
Rgs7bp Tmem108 Adgrb3 Notch1 Rgs9 Shisa9 Lrrtm3 Sema4b Kcnt1 Ptpro Shisa6 Igsf21 Asic1

Genes annotated directly: is active in, IBA (9):
- Dlg1 (discs large MAGUK scaffold protein 1)
- Dlg3 (discs large MAGUK scaffold protein 3)
- Grik1 (glutamate ionotropic receptor kainate type subunit 1)
- Grik2 (glutamate ionotropic receptor kainate type subunit 2)
- Grik4 (glutamate ionotropic receptor kainate type subunit 4)
- Grm5 (glutamate metabotropic receptor 5)
- Iqsec1 (IQ motif and Sec7 domain ArfGEF 1)
- Iqsec3 (IQ motif and Sec7 domain ArfGEF 3)
- Lingo2 (leucine rich repeat and Ig domain containing 2)

Genes annotated directly: is active in, IBA; ISO (8):
- Adam22 (ADAM metallopeptidase domain 22)
- Clstn2 (calsyntenin 2)
- Clstn3 (calsyntenin 3)
- Grik3 (glutamate ionotropic receptor kainate type subunit 3)
- Grik5 (glutamate ionotropic receptor kainate type subunit 5)
- Grin2c (glutamate ionotropic receptor NMDA type subunit 2C)
- Iqsec2 (IQ motif and Sec7 domain ArfGEF 2)
- Lrrc4c (leucine rich repeat containing 4C)

Further genes annotated to more specific terms (11):
- Akap9 (A-kinase anchoring protein 9)
- Cnksr2 (connector enhancer of kinase suppressor of Ras 2)
- Dgkb (diacylglycerol kinase, beta)
- Dgki (diacylglycerol kinase, iota)
- Fgf22 (fibroblast growth factor 22)
- Olfm1 (olfactomedin 1)
- Olfm2 (olfactomedin 2)
- Pde10a (phosphodiesterase 10A)
- Rnf10 (ring finger protein 10)
- Scrib (scribble planar cell polarity protein)
- Tiam1 (TIAM Rac1 associated GEF 1)
